POLR2AphosphoS5 HepG2 hg19
Homo sapiens, Enrichr library ENCODE TF ChIP-seq 2015

Set type: target genes near binding peaks of a transcription factor in ChIP experiments
Resource: http://genome.ucsc.edu/ENCODE/downloads.html

Genes (1668):
AACS, ABCA15P, ABCB7, ABCC5, ABCD1, ABCG8, ABHD1, ABHD10, ABHD12, ABHD5, ABRAXAS2, ABTB3, ACAD9, ACADS, ACADSB, ACBD7, ACOT13, ACOX1, ACOX2, ACOX3, ACP6, ACSL3, ACSM2A, ACTR6, ADAM22,
ADAR, ADAT1, ADAT3, ADCY10, ADGRL2, ADHFE1, ADORA2B, ADPRM, ADPRS, AEBP2, AGBL2, AGGF1, AGL, AGPS, AHCYL1, AHCYL2, AIMP2, AIP, AK9, AKAP17A, AKAP8, AKAP9, AKR1A1, AKR7A2, ALAS1,
ALCAM, ALDH18A1, ALDH1B1, ALDH2, ALG11, ALG6, ALG8, ALKBH1, ALKBH2, ALKBH4, AMN, ANAPC10, ANKFY1, ANKRD13C, ANKRD26, ANKRD34A, ANKS4B, ANP32A, ANPEP, AP1S3, AP3B1, AP3D1, APC, APOF, APOLD1,
APOOL, APTX, AQR, AREL1, ARF3, ARF5, ARFGAP1, ARFRP1, ARGLU1, ARHGAP27, ARHGEF1, ARHGEF2, ARHGEF39, ARID4A, ARID5A, ARL13B, ARL14EP, ARL4D, ARMCX5-GPRASP2, ARPC1A, ARPC3, ASCC3, ATF6, ATF7IP2, ATG16L1,
ATOX1, ATP1B1, ATP23, ATP5MK, ATP5PO, ATP6V0A1, ATP6V0E1, ATP6V1E1, ATP9B, ATRIP, ATRX, AXIN1, AZGP1, AZGP1P1, AZIN2, B2M, B4GALT7, BAIAP2, BAMBI, BATF2, BBS1, BBX, BCKDK, BCL3, BCS1L,
BDNF-AS, BET1, BIN3, BIRC2, BIRC3, BIRC5, BIVM, BLOC1S2, BLOC1S4, BMS1P4, BOK, BORCS5, BPNT1, BRF2, BRMS1, BTBD10, BTBD8, BTG2, BUB1B, BUD13, C11orf24, C12orf43, C15orf40, C15orf61, C17orf75,
C19orf44, C1D, C1orf35, C1QBP, C22orf23, C5, C5orf15, C5orf34, C5orf63, C6orf52, C6orf89, C8orf76, C8orf82, C9orf40, C9orf72, C9orf78, CACNB1, CAGE1, CALM1, CAMK1, CANT1, CARS1, CASP4, CBY1, CC2D1A,
CCAR1, CCDC117, CCDC121, CCDC126, CCDC25, CCDC28A, CCDC43, CCDC51, CCDC66, CCDC7, CCDC71, CCDC82, CCDC86, CCDC9, CCN1, CCNB2, CCNK, CCSER2, CCZ1, CCZ1B, CD40, CD46, CD59, CD63, CD7,
CDC20, CDC25A, CDC26, CDC37L1, CDC40, CDC42, CDC73, CDK2AP2, CDK5RAP1, CDKAL1, CDKL5, CDPF1, CEBPZ, CEMIP, CENPW, CEP131, CEP295, CEP78, CEP83, CES1, CES2, CFAP141, CFAP53, CFAP68, CFL1,
CGGBP1, CHAF1B, CHCHD1, CHLSN, CHMP2B, CHMP6, CHRNA5, CHST7, CHSY1, CHTOP, CHUK, CIAO2B, CIAO3, CILK1, CINP, CIRSR, CKAP2, CKAP5, CKMT2, CLCN7, CLK4, CLPB, CLTA, CMTR1, CNBP,
CNEP1R1, CNIH4, CNKSR1, CNOT3, CNOT4, CNOT7, CNTLN, COA6, COG6, COG8, COL18A1, COMMD1, COMMD2, COMMD4, COPB1, COPG1, COPG2, COPS2, COPS3, COPS5, COPS9, COX16, COX17, COX4I1, COX6B1,
COX8A, CPAP, CPE, CPEB4, CPLANE1, CPN2, CPSF4, CPSF6, CPVL, CREB1, CREB3L3, CRLF3, CRY1, CSK, CSNK1G1, CSNK1G3, CSRNP2, CSTF2, CSTF3, CTDSPL2, CTNNAL1, CTNNB1, CTSC, CUEDC2, CUL3,
CWC15, CWF19L1, CWF19L2, CXorf38, CYB561D1, CYB5R4, CYB5R5, CYBC1, CYFIP1, CYP2D6, CYP2W1, CYP4F12, DAGLB, DAPK1, DBF4B, DBNL, DBT, DCAF10, DCBLD2, DCK, DCP1A, DCTN3, DCTN4, DCUN1D1, DCUN1D5,
DDA1, DDI2, DDX10, DDX24, DDX47, DDX52, DEF6, DENND10P1, DENND1B, DFFA, DFFB, DGAT1, DGAT2, DGCR6L, DGCR8, DHDDS, DHX15, DHX35, DHX36, DHX38, DIAPH3, DIO1, DIS3L2, DLD, DMAP1,
DNA2, DNAJC18, DNAJC19, DNAJC30, DNASE1L1, DNASE2, DNMBP, DNMT3B, DNPH1, DNTTIP1, DNTTIP2, DOCK1, DPH1, DPH5, DRAM1, DROSHA, DSC2, DTL, DTWD2, DUSP9, DYM, DYNC1LI1, DYNLT1, E2F4, E2F6,
EAF1, ECHS1, ECSIT, EDEM1, EDEM2, EED, EEPD1, EFCAB14, EFHD2, EFNA4, EGR1, EI24, EIF2B1, EIF2S3, EIF3B, EIF3C, EIF3D, EIF3E, EIF3F, EIF3G, EIF3H, EIF3I, EIF3M, EIF4G1, EIF4G3,
ELF3, ELP3, ELP4, EMC3, EMD, EME2, EMP2, ENGASE, ENOSF1, ENPP7, ENTPD4, ENTR1, ENTREP3, EOGT, EPG5, EPHA2, EPS8, ERBIN, ERCC3, ERCC4, ERCC5, ERCC6L, ERI1, ERI3, ERICH6,
ERLEC1, ESCO2, ESRRA, ETAA1, ETFA, EVPL, EXOC2, EXOSC3, EXOSC5, EXTL1, EYA3, EZR, F7, FAAH, FAAP24, FADD, FAM111A, FAM114A2, FAM117A, FAM120AOS, FAM204A, FAM220A, FAM222B, FAM227B, FAM229B,
FAM234B, FAM24B, FAM24B-CUZD1, FAM43A, FAM66C, FAM66E, FAM86HP, FAM8A1, FANCE, FARSA, FASTKD3, FAU, FAXDC2, FBXL6, FBXL9P, FBXO25, FBXO28, FBXW11, FBXW2, FBXW4, FBXW8, FCF1, FCHSD1, FDX1, FGFR3,
FHIT, FIBP, FIG4, FIGNL1, FKBP1A, FKBP1A-SDCBP2, FKBP2, FKBPL, FKTN, FLJ13224, FLVCR1-DT, FOSB, FPGT, FPGT-TNNI3K, FRAT2, FRG1, FRMD8, FRS2, FSBP, FSCN1, FSTL3, FUNDC1, FXR2, FYCO1, FYRD1,
G6PC3, GAA, GABARAPL2, GABRE, GADD45GIP1, GALNT4, GALT, GCC1, GCDH, GCLM, GDAP2, GDE1, GEMIN2, GEMIN5, GEMIN6, GEN1, GET1, GET3, GGA1, GIT2, GK5, GLCCI1, GLE1, GLI4, GLOD4,
GLRX3, GNAI2, GNAI3, GNG10, GNPDA1, GNPDA2, GNPNAT1, GON4L, GON7, GORAB, GPATCH2L, GPCPD1, GPHRA, GPKOW, GPS1, GPS2, GRHL1, GRN, GTF2A2, GTF2B, GTF2F2, GTF3C5, GTPBP4, GUK1, GUSBP1,
GXYLT1, H1-10, H1-10-AS1, H2AC15, H2AC7, H2AX, H2BC8, H3C4, HACD3, HADH, HAPSTR1, HARS1, HARS2, HAUS1, HAUS2, HAUS5, HAVCR1, HBS1L, HDAC3, HEATR1, HEBP2, HELB, HELQ, HIBADH, HIF1AN,
HIGD1A, HIKESHI, HINT3, HLA-E, HMGA1, HMGB1, HMGB3, HMGXB3, HMGXB4, HMOX1, HNRNPLL, HNRNPUL1, HOXA5, HP, HPCAL1, HPS3, HSBP1L1, HSD17B10, HSF2BP, HTR7P1, HYKK, IAH1, IARS1, IFI27L1, IFI6,
IFIT1, IFNAR1, IFT122, IFT56, IFTAP, IGF2R, IGHMBP2, IKBKB, ILK, IMMP2L, INCA1, INO80D, INTS12, INTS3, INTS4, INTS5, INTS8, INTU, IP6K2, IPO7, IPPK, IQCB1, IQCC, IRAK1BP1, IRF2BP1,
IRX3, ISCA2, ISG15, ISG20, ITGA2, ITGA6, ITGB1, ITPRIPL1, JADE2, JAGN1, JRK, JUP, KANK4, KANSL2, KANSL3, KARS1, KAT6B, KBTBD3, KBTBD6, KCTD14, KCTD18, KDM2A, KDM4A, KDM4B, KDM5B,
KIAA0753, KIAA0825, KIF21A, KIF3A, KIN, KISS1R, KLHDC10, KLHL14, KLHL18, KLHL20, KLHL7, KLHL8, KLHL9, KMT5C, KPNA6, KPTN, KRABD4, KRAS, KXD1, KYNU, L3MBTL1, L3MBTL2, LACTB, LACTB2, LATS2,
LCLAT1, LEMD2, LENG9, LGALS1, LGALSL, LGMN, LIG4, LIMA1, LIN28B, LIN52, LIN54, LIN7C, LINC00471, LINC00921, LINC01547, LITATS1, LLPH, LMTK2, LOC100128164, LOC100129196, LOC100129716, LOC100131067, LOC100131564, LOC100134368, LOC100272228,
LOC100287015, LOC100287765, LOC100289341, LOC100505681, LOC100505783, LOC100506428, LOC100506844, LOC100506866, LOC100507217, LOC100507240, LOC100507250, LOC100507266, LOC100507564, LOC100507634, LOC100616668, LOC145216, LOC253039, LOC257396, LOC339803, LOC339874, LOC389906, LOC399815, LOC401164, LOC401397, LOC440288,
LOC441242, LOC541471, LOC554206, LOC642361, LOC645166, LOC646762, LOC654342, LOC728323, LOC728407, LOC728613, LOC728723, LOC729234, LOC729506, LOC730102, LOC92249, LOC96610, LOH12CR2, LONP2, LPP, LRCH3, LRRC40, LRRC57, LRRFIP2, LRRIQ3, LRWD1,
LSM10, LSM6, LSM7, LTN1, LTO1, LURAP1L, LUZP1, LY6E, LYAR, LZTFL1, MAGOH, MAGOHB, MANBA, MAP3K11, MAP3K13, MAP3K3, MAP4K5, MARCHF5, MARCHF7, MARCKSL1, MASP2, MAU2, MBD6, MBNL2, MBTPS2,
MCAT, MCCC1, MCM10, MCM3AP-AS1, MCMDC2, ME2, MECR, MED1, MED12, MED17, MED18, MED25, MED31, MED4, MED6, MED7, MESD, METTL14, METTL26, METTL27, METTL2A, METTL2B, METTL3, METTL6, MFSD1,
MFSD12, MGC72080, MINDY3, MIR1181, MIR181A2HG, MIR3180-1, MIR3180-2, MIR3180-4, MIR3610, MIR3615, MIR3928, MIR4492, MKNK1, MNX1, MOAP1, MOGS, MON1B, MPG, MRE11, MRFAP1L1, MRM2, MROCKI, MRPL21, MRPL28, MRPL35,
MRPL38, MRPL39, MRPL45, MRPL47, MRPL52, MRPL9, MRPS10, MRPS18A, MRPS2, MRPS21, MRPS24, MRPS25, MRPS27, MRPS31, MRPS35, MST1P2, MTAP, MTDH, MTERF1, MTERF2, MTFR1, MTHFSD, MTMR1, MTMR14, MTRR,
MYBL1, MYLIP, MYO1E, MYO5C, MYO7A, MYSM1, NAA16, NAA38, NAALAD2, NAALADL1, NADK2, NAF1, NANP, NAPB, NARS1, NAT14, NAXD, NBAS, NBEA, NCAPH2, NCBP1, NDFIP1, NDOR1, NDUFA12, NDUFA5,
NDUFAB1, NDUFAF1, NDUFAF2, NDUFAF6, NDUFAF7, NDUFB10, NDUFB6, NDUFB8, NDUFB9, NDUFS7, NDUFV1, NECAP2, NEIL2, NEK7, NET1, NEU1, NEURL4, NFKB1, NGDN, NGEF, NHERF1, NHSL1, NLN, NLRX1, NOA1,
NOC3L, NOCT, NOL10, NOL11, NOL8, NOL9, NOM1, NOMO3, NOP14, NOP2, NOSIP, NOTCH2, NOTCH2NLA, NPC1, NPHP1, NPHP3-AS1, NPLOC4, NR1H2, NRARP, NRBP1, NRM, NSMCE3, NSRP1, NSUN3, NSUN5,
NSUN5P2, NT5DC3, NUBP1, NUBP2, NUDC, NUDCD3, NUDT1, NUDT17, NUDT22, NUDT8, NUDT9, NUF2, NUFIP1, NUP133, NUP43, NUP85, OAS1, OAT, OCRL, OFD1, OGDH, ORAI1, ORC3, ORC5, OSBPL7,
OSER1, OST4, OTUD3, OTUD6B, OTUD7B, P4HA2, PACC1, PAM16, PAN3-AS1, PAPOLG, PARD6B, PARG, PARN, PATJ, PBDC1, PC, PCDHB2, PCED1A, PCGF6, PCSK4, PCSK9, PCYOX1, PDCD4, PDCD7, PDE3B,
PDGFB, PDIA5, PDIA6, PDS5A, PDSS2, PDXP, PDZD11, PEBP1, PEX19, PEX26, PEX3, PFAS, PFDN1, PFKFB4, PGGHG, PGS1, PHLDB2, PIAS3, PIAS4, PIGG, PIGH, PIGK, PIGT, PIK3R4, PIP4K2C,
PKD1, PKD2, PKIG, PLAC8, PLEKHA4, PLEKHG6, PLEKHM1P1, PLIN3, PLIN5, PLK2, PLRG1, PLXNB2, PM20D2, PMAIP1, PMEL, PMPCA, PMPCB, PNMA1, PNPLA2, POFUT3, POGLUT2, POLA1, POLB, POLD3, POLDIP2,
POLG, POLQ, POLR1H, POLR2C, POLR2F, POLR2G, POLR2K, POLR2L, POLR3A, POM121C, POMP, POMT1, POP5, POU2AF3, PPCDC, PPDPF, PPFIBP1, PPID, PPIF, PPME1, PPP1R12B, PPP1R2, PPP1R8, PPP2CA, PPP3CB,
PPP6C, PPRC1, PPTC7, PRAP1, PRCP, PRDX2, PREB, PRKAB1, PRKAG1, PRKAR1A, PRKCI, PRKY, PRMT3, PRMT6, PROSER2, PRPF3, PRPF31, PRPF38A, PRPF39, PRR14, PSMA4, PSMB6, PSMC1, PSMD11, PSMD12,
PSMD13, PSMD2, PSMD4, PSMD6, PSMD9, PSMG3, PSMG3-AS1, PSPH, PTBP1, PTDSS2, PTPDC1, PTS, PURA, PVR, PXMP2, PYCR2, PYGB, QTRT1, R3HCC1, R3HDM4, RAB12, RAB13, RAB23, RAB3D, RAB3GAP2,
RAB40C, RAB5A, RAB6A, RAB7A, RABAC1, RABGGTA, RABL2B, RAC1, RAD51C, RAD54B, RANBP1, RANBP6, RARS1, RARS2, RASA2, RBBP6, RBL2, RBM19, RBM45, RBM5, RBM8A, RCC1L, RCHY1, REXO2, RFC1,
RFC2, RFC3, RFT1, RFXAP, RGPD5, RGS2, RHOV, RIDA, RILP, RIMOC1, RIOX1, RIPK4, RLIM, RND1, RNF103, RNF11, RNF144B, RNF166, RNF185, RNF187, RNF207, RNF7, RNF8, RNU5D-1, RNU5E-1,
RPAP2, RPL23AP7, RPL26L1, RPL30, RPL36AL, RPL8, RPP25L, RPP30, RPP40, RPS15, RPS19, RPS24, RPS27, RPS4Y1, RPUSD3, RRM1, RRP1B, RRP8, RSL1D1, RSL24D1, RSRP1, RTCA, RTF2, RTN4IP1, RUNDC1,
RWDD2A, RWDD2B, RWDD4, SAC3D1, SAE1, SAFB2, SAMM50, SAP30L-AS1, SAR1B, SARS2, SAT2, SC5D, SCAND3, SCFD2, SCP2, SCRN3, SDHAF4, SDSL, SEC63, SELENBP1, SELENOK, SELENOO, SELENOS, SELENOT, SEM1,
SENP6, SEPHS2, SEPTIN7P2, SERINC3, SERPINA4, SERPINC1, SETD1B, SETDB1, SF3A3, SF3B5, SFN, SGO2, SGSM3, SGTB, SH3BGRL2, SH3TC1, SHMT1, SIN3B, SIRT6, SKA1, SLAIN2, SLC16A1, SLC19A3, SLC23A2, SLC25A12,
SLC25A16, SLC25A17, SLC25A23, SLC25A37, SLC25A39, SLC25A40, SLC26A2, SLC27A5, SLC29A1, SLC2A4, SLC2A8, SLC30A10, SLC30A5, SLC30A9, SLC35A5, SLC35B2, SLC35F6, SLC35G1, SLC36A1, SLC38A5, SLC38A6, SLC38A7, SLC39A10, SLC40A1, SLC43A1,
SLC49A4, SLC52A2, SLC5A9, SLC67A2, SLC6A6, SLF1, SLIRP, SLU7, SLX1A, SLX1B, SMAD1, SMAD5, SMAP1, SMAP2, SMARCA2, SMARCC1, SMDT1, SMG6, SMG8, SMIM20, SMIM29, SMU1, SMURF2, SMYD3, SMYD4,
SNAI1, SNIP1, SNORA10, SNORD15B, SNRK, SNRNP27, SNRPB2, SNRPE, SNU13, SNURF, SNX1, SNX18, SNX21, SOCS4, SOD1, SOX4, SP100, SP4, SPAG5-AS1, SPATA20, SPATA7, SPDL1, SPIN2B, SPIN3, SPOUT1,
SPPL2B, SPRY4, SPRYD4, SPSB1, SPTAN1, SPTLC1, SRARP, SRD5A3, SRFBP1, SRP14, SRPK1, SRSF11, SS18L1, SSB, SSR2, SSUH2, ST20-MTHFS, STAG3L2, STAMBP, STARD3NL, STEAP1, STK16, STK26, STK38, STMP1,
STOM, STOML1, STOML2, STRN, STX12, STYX, STYXL1, SUFU, SULT1C4, SUMF1, SUMO1, SUMO3, SUN1, SUPT20H, SUPT3H, SUPT5H, SURF2, SWI5, SYDE2, SYMPK, SYNJ1, SYNM, SYNRG, SYS1-DBNDD2, SZT2,
TAB1, TACC3, TACO1, TAF13, TAF1A, TAF1B, TAF2, TAF4B, TAF9B, TARBP1, TASP1, TATDN1, TBC1D12, TBC1D15, TBC1D20, TBC1D23, TBC1D25, TBCA, TBCE, TBCEL, TBL1X, TCAIM, TCEAL9, TCTA, TCTN1,
TECPR2, TEFM, TEKT4P2, TERF2, TERF2IP, TERT, TET1, TEX10, TFAP4, TGDS, TGFBR1, THAP6, THOC2, THSD1P1, TIMM10B, TIMP2, TINAGL1, TIPARP, TIPIN, TJAP1, TLE3, TLE4, TLN1, TM6SF2, TMBIM1,
TMED7, TMED7-TICAM2, TMED8, TMED9, TMEM102, TMEM120A, TMEM126A, TMEM147, TMEM18, TMEM203, TMEM234, TMEM25, TMEM33, TMEM41A, TMEM45B, TMEM50A, TMEM59, TMEM62, TMEM65, TMLHE, TNFRSF10A, TNFSF13, TNNC1, TNS2, TOGARAM1,
TOP3B, TOR1AIP2, TOR1B, TOR3A, TP53RK, TPCN1, TPP1, TPRKB, TPST2, TRA2A, TRAK2, TRAP1, TRAPPC11, TRAPPC5, TRAPPC6A, TRIAP1, TRIM4, TRIT1, TRMT1, TRMT10B, TRMT10C, TRMT6, TRNAU1AP, TRNT1, TRPM7,
TRPT1, TRUB1, TSPYL2, TSR3, TTBK2, TTC1, TTC14, TTC27, TTC28-AS1, TTC4, TTLL1, TUBA4A, TUBB2A, TUBB4B, TUBD1, TUBE1, TUBGCP5, TUBGCP6, TWF2, TXNDC5, TXNDC9, TYSND1, TYW3, UAP1, UBA2,
UBALD1, UBE2D1, UBE2T, UBE3C, UBE4A, UBL5, UBQLN1, UBR1, UBXN1, UBXN2B, UBXN7, UCK1, UEVLD, UGGT1, UGGT2, ULK1, UNC45A, UQCR10, UQCRB, UQCRC1, UQCRFS1, URM1, USB1, USP11, USP33,
USP39, UVRAG, UVSSA, VAC14, VAMP4, VCF2, VDAC3, VPS33B, VPS37A, VPS39, VPS53, VPS72, VSIG10, VWA5A, WARS1, WARS2, WASH7P, WASHC2C, WASHC5, WDCP, WDHD1, WDR24, WDR25, WDR31, WDR53,
WDR70, WFDC3, WHRN, XPA, XPO5, XPO6, XRRA1, XTBD1, YAE1, YARS2, YIPF1, YIPF2, YIPF3, YIPF5, YJU2, YKT6, YPEL1, YTHDC1, YTHDC2, YWHAG, YWHAQ, ZBED8L, ZBTB17, ZBTB43, ZBTB49,
ZC3H7B, ZC3HC1, ZCCHC8, ZCCHC9, ZDHHC13, ZDHHC16, ZDHHC9, ZFP37, ZFP82, ZMAT2, ZMAT3, ZMYM1, ZNF107, ZNF112, ZNF121, ZNF124, ZNF138, ZNF148, ZNF169, ZNF175, ZNF195, ZNF197, ZNF20, ZNF205, ZNF211,
ZNF222, ZNF23, ZNF230, ZNF233, ZNF25, ZNF256, ZNF264, ZNF266, ZNF271P, ZNF273, ZNF275, ZNF30, ZNF326, ZNF329, ZNF334, ZNF350, ZNF354B, ZNF397, ZNF416, ZNF43, ZNF433, ZNF44, ZNF441, ZNF443, ZNF45,
ZNF461, ZNF485, ZNF486, ZNF490, ZNF493, ZNF501, ZNF503, ZNF507, ZNF511, ZNF525, ZNF546, ZNF552, ZNF554, ZNF556, ZNF559-ZNF177, ZNF563, ZNF564, ZNF575, ZNF585B, ZNF587, ZNF600, ZNF605, ZNF611, ZNF619, ZNF620,
ZNF621, ZNF626, ZNF627, ZNF669, ZNF670, ZNF670-ZNF695, ZNF680, ZNF689, ZNF707, ZNF709, ZNF71, ZNF724, ZNF749, ZNF765, ZNF772, ZNF773, ZNF776, ZNF780B, ZNF784, ZNF788P, ZNF799, ZNF800, ZNF805, ZNF836, ZNF843,
ZNF844, ZNF846, ZNF85, ZNF862, ZNF878, ZNF883, ZNF90, ZNF91, ZNF92, ZNHIT3, ZRSR2, ZSCAN12, ZSCAN21, ZSCAN9, ZSWIM3, ZSWIM6, ZXDC, ZYG11B
